Organism: Homo sapiens
Source: miEAA, GO Annotations mature

microRNAs (3):
hsa-miR-1271-5p, hsa-miR-15b-5p, hsa-miR-195-5p

microRNA set: negative regulation of glycogen biosynthetic process (GO:0045719)
